Relations of Homo sapiens RNF222 in curated interaction databases, through Pathway Commons

RNF222 interacts with RNF2 (BioGRID) [PMID 24457600].